GO term: diphosphoinositol-polyphosphate diphosphatase activity
Species: Gallus gallus
Database: Gene Ontology annotations
Description: Catalysis of the reaction: diphospho-1D-myo-inositol polyphosphate + H2O = 1D-myo-inositol polyphosphate + phosphate.
Identifier: GO:0008486
Synonyms: diphospho-myo-inositol-polyphosphate diphosphohydrolase activity; diphosphoinositol polyphosphate phosphohydrolase activity; diphosphoinositol-polyphosphate phosphohydrolase activity
Parent terms: is a pyrophosphatase activity
Child terms with annotated genes: inositol diphosphate pentakisphosphate diphosphatase activity (1)
Aspect: molecular function
Evidence codes: IEA electronic annotation

Genes annotated directly (2):
- NUDT3 (nudix hydrolase 3): enables, IEA
- NUDT4 (nudix hydrolase 4): enables, IEA
